negative regulation of dopamine receptor signaling pathway
Mus musculus, Gene Ontology annotations

Any process that stops, prevents, or reduces the frequency, rate or extent of dopamine receptor protein signaling pathway activity. A dopamine receptor signaling pathway is the series of molecular signals generated as a consequence of a dopamine receptor binding to one of its physiological ligands.

Identifier: GO:0060160
Synonyms: negative regulation of dopamine receptor signalling pathway
Parent terms: is a negative regulation of G protein-coupled receptor signaling pathway; is a regulation of dopamine receptor signaling pathway
Regulates: negatively regulates G protein-coupled dopamine receptor signaling pathway
Aspect: biological process
Evidence codes: IEA electronic annotation; IGI genetic interaction; IMP mutant phenotype; ISO sequence orthology; ISS sequence or structural similarity

Genes annotated directly (6):
- Drd2 (dopamine receptor D2): acts upstream of or within, IGI with Drd3 (negatively regulates G protein-coupled dopamine receptor signaling pathway) PMID:12097513; IGI with Drd1 (negatively regulates G protein-coupled dopamine receptor signaling pathway) PMID:12097513; IMP (occurs in corpus striatum) PMID:11089973
- Drd3 (dopamine receptor D3): acts upstream of or within, IGI with Drd2 (negatively regulates G protein-coupled dopamine receptor signaling pathway) PMID:12097513; IGI with Drd1 (negatively regulates G protein-coupled dopamine receptor signaling pathway) PMID:12097513
- Palm (paralemmin): involved in, IEA; ISO
- Prkca (protein kinase C, alpha): involved in, ISO
- Prkcb (protein kinase C, beta): involved in, ISS; IEA; ISO
- Rgs4 (regulator of G-protein signaling 4): involved in, ISO
